formation of primary germ layer
Bos taurus, Gene Ontology annotations

The formation of the ectoderm, mesoderm and endoderm during gastrulation.

Identifier: GO:0001704
Parent terms: is a anatomical structure formation involved in morphogenesis; part of gastrulation
Child terms with annotated genes: endoderm formation (30); mesoderm formation (16); cell fate commitment involved in formation of primary germ layer (7)
Aspect: biological process
Evidence codes: IEA electronic annotation

Genes annotated directly (1):
- NODAL (nodal growth differentiation factor): involved in, IEA

Further genes annotated to more specific terms (43):
HOXA11, MSGN1, MMP9, MMP8, LAMB1, PRKACA, COL4A2, PAF1, LEO1, HMGA2, MMP15, ITGA4, SCX, ITGA8, INHBA, LAMB3, LAMA3, SOX17, BMP4, MIXL1, MMP14, SNAI1, ITGA5, DUSP5, MESP2,
SETD2, COL7A1, EOMES, KDM6B, AHDC1, CRB2, FN1, DUSP2, BRD3, MMP2, SIX2, COL12A1, FOXC1, DUSP4, DUSP1, CTR9, SOX7, MESP1
